Deformity
Homo sapiens, DisGeNET, all sources

UMLS: C0302142
Class: Anatomical Abnormality

Score 0.1 to 0.3 (1):
- DHCR7 (7-dehydrocholesterol reductase)

Score below 0.1, mostly text-mined (349):
PAFAH1B1, NHLH1, PAX6, FOXL2, SLC26A4, CHD7, ACTB, DCX, EFNB1, HOXD13, PAX2, TBX5, ACVR1, FGF3, FLNA, GJB2, MID1, MTHFR, RELN, PTEN, HNF1B, OFD1, ADGRG1, SF3B2, ACTG1,
ALX3, COL3A1, ERF, FGFR3, FGFR2, FOXC1, MTOR, GH1, GLI3, MECP2, NPHP1, RAC1, ROS1, RPE65, SOD2, SOX2, TBX1, TBX6, TRPS1, UVRAG, VEGFA, WT1, ZIC2, TP63, CKAP4,
SLC35A3, GREM1, RIPPLY3, GSC, ARX, TUBB2B, SHFL1, NAT1, ACHE, ACVR2B, AFA, AKT1, ALPP, ANGPT2, AIRE, ATF3, ATHS, BCL2, BMP2, BMP4, BMPR1B, BRAF, BRCA2, CASP3, CASP9,
CBS, KRIT1, CDH7, CDKN1C, CDKN2A, CDKN2B, CEACAM5, CFTR, CEACAM3, CEACAM7, CHUK, CNN3, COL4A6, CREB1, CSE1L, CSF2, CTNNB1, CTNND1, DAG1, DHCR24, DLX6, DNASE1L3, DNTT, DSPP, E2F1,
EDA, EGFR, EML1, EMX2, EP300, ESR2, FGF7, FGF8, FGF10, FGFR1, FOXI1, FOXC2, FOXO1, GABPA, GATA2, GATA4, GATA6, GLDC, GLUL, GNAQ, GSTP1, HDAC1, HDAC2, HIF1A, MNX1,
HOXA13, HOXD3, HSPA6, HTC2, IGF1R, IHH, INPP4A, INSR, PDX1, IRF6, ISL1, ITPR1, ANOS1, KCNJ10, KCNMA1, KDR, KIF2A, KIF5C, KRT14, LAMB1, LAMC2, LIPA, LRP4, SMAD3, SMAD7,
MAG, MEF2C, MEP1B, MRC1, MSX1, MTHFD1, MTR, MTRR, NUCLEOLIN, NFIA, NFE2L2, NOTCH1, OFC2, SERPINB2, PAX9, PDE3A, PDHA2, PECAM1, PGR, ABCB1, PIK3CA, PIK3CB, PIK3CD, PIK3CG, PITX2,
PKHD1, PLP1, PRRX1, POU1F1, PTPA, PRL, PRNP, PROP1, MASP1, PSG2, PTGDS, PTHLH, NECTIN1, RANBP2, RARB, RPL5, RPL11, SALL1, ATXN7, ITSN1, SIAH1, SIX1, SKI, SLC8A2, SLC12A3,
SLC19A1, SLPI, STAR, STXBP1, TBX2, TCOF1, TEF, TEK, TG, TGFA, TGFB1, THBD, TOP2B, TP53BP1, TUBB2A, TXN, VLDLR, WNT7A, ZIC1, SEM1, KMT2D, IFT88, AXIN2, API5, CASK,
PRKRA, EED, CRADD, FGF17, ARHGEF2, NOG, LHX2, OTOF, RECQL4, NTN1, ADAMTS1, CXCL14, BCAR1, AKAP12, TRAF4, KLK4, DEPDC5, VGLL4, IP6K1, FIG4, CASP8AP2, AKT3, GJC1, EDIL3, MPZL2,
BCAS2, KATNB1, SEMA3A, TUBB3, YAP1, ARFGEF2, MRPL28, TGOLN2, PDPN, EBP, SIX2, CCL27, SUB1, RER1, CORO1A, PTP4A3, HSPA4L, RAB3GAP1, BICD2, SATB2, RPGRIP1L, SMCHD1, KAT6B, PLA2G15, PRDX5,
RTTN, ATL3, ATRNL1, ABCA12, NPHP3, PDLIM3, NXT1, NXPH1, CD207, TBX22, SOST, ABHD5, RMDN1, EGFL7, PIGP, CLEC1B, PCDH12, NCKIPSD, TOMM7, AHI1, RMDN3, NAT10, CHDH, MEG3, ENOSF1,
SYBU, ACSS2, ZC4H2, CFC1, PDXP, SALL4, TBC1D24, IFT80, CDH23, SMOC1, STRA6, PORCN, CPLANE1, NABP2, FTO, VASH2, ASRGL1, SPSB1, FUZ, TCF7L1, CRISPLD2, LZTS2, ACCS, PIGO, ZIC5,
WNT3A, LHX4, EVC2, AMER1, MESP2, RMDN2, ARL13B, HYLS1, RFX6, DYNLT2B, ASPM, PRTG, CRB2, ERVMER61-1, KPNA7, MACOM, SHFM3, RNU4ATAC, TMX2-CTNND1, NPHP3-ACAD11, LOC102724560, H3P9, H3P47, H3P10
